# FBXL16

Organism: Homo sapiens
Source: miEAA, miRTarBase mature

microRNAs (39):
- hsa-miR-6809-3p
- hsa-miR-421
- hsa-miR-4272
- hsa-miR-6873-3p
- hsa-miR-1185-1-3p
- hsa-miR-505-3p
- hsa-miR-4467
- hsa-miR-1304-3p
- hsa-miR-8057
- hsa-miR-6504-5p
- hsa-miR-664a-5p
- hsa-miR-6794-3p
- hsa-miR-130b-5p
- hsa-miR-330-5p
- hsa-miR-326
- hsa-miR-6833-3p
- hsa-miR-658
- hsa-miR-4639-3p
- hsa-miR-4794
- hsa-miR-4768-5p
- hsa-miR-6764-3p
- hsa-miR-3064-5p
- hsa-miR-3191-5p
- hsa-miR-3141
- hsa-miR-518c-5p
- hsa-miR-1185-2-3p
- hsa-miR-6824-3p
- hsa-miR-4753-3p
- hsa-miR-6822-3p
- hsa-miR-25-5p
- hsa-miR-760
- hsa-miR-7110-3p
- hsa-miR-7159-5p
- hsa-miR-296-3p
- hsa-miR-544a
- hsa-miR-4709-5p
- hsa-miR-4730
- hsa-miR-6817-3p
- hsa-miR-149-5p
